Organism: Mus musculus
Source: Alliance of Genome Resources curated wild-type expression
Aspect: anatomical structure
Further genes annotated only to more specific terms: 9831

Genes expressed here (3):
- Epor (erythropoietin receptor): (TS08, immunohistochemistry)
- H1f0 (H1.0 linker histone): (TS10, immunohistochemistry) PMID:28766996
- Spry4 (sprouty RTK signaling antagonist 4): (TS09, knock-in reporter) PMID:29964027; (TS11, knock-in reporter) PMID:29964027

Structure: germ layer
Identifier: EMAPA:36033
Parent terms: part of mouse
Child terms with annotated genes: ectoderm (9644); endoderm (780); mesoderm (759)
